# complex hereditary spastic paraplegia

Organism: Homo sapiens
Source: GenCC gene-disease validity submissions

Genes (7):
- B4GALNT1 (beta-1,4-N-acetyl-galactosaminyltransferase 1): definitive (autosomal recessive, ClinGen) PMID:15635080 PMID:23746551
- DSTYK (dual serine/threonine and tyrosine protein kinase): moderate (autosomal recessive, ClinGen) PMID:28157540
- ENTPD1 (ectonucleoside triphosphate diphosphohydrolase 1): definitive (autosomal recessive, ClinGen) PMID:24482476 PMID:28742222
- GBA2 (glucosylceramidase beta 2): definitive (autosomal recessive, ClinGen) PMID:20593214 PMID:23332916
- MAG (myelin associated glycoprotein): definitive (autosomal recessive, ClinGen) PMID:7539694 PMID:26179919; strong (autosomal recessive, PanelApp Australia) PMID:24482476 PMID:26179919
- NT5C2 (5'-nucleotidase, cytosolic II): definitive (autosomal recessive, ClinGen) PMID:24482476 PMID:28327087
- VPS37A (VPS37A subunit of ESCRT-I): limited (autosomal recessive, ClinGen) PMID:22717650

Identifier: MONDO:0015150
